# calcium ion import into sarcoplasmic reticulum (GO:1990036)

Organism: Mus musculus
Source: miEAA, GO Annotations indirect mature

microRNAs (13):
mmu-let-7b-5p, mmu-miR-181c-5p, mmu-miR-181a-5p, mmu-miR-24-3p, mmu-miR-19b-3p, mmu-miR-30e-5p, mmu-miR-181d-5p, mmu-miR-181b-5p, mmu-miR-664-3p, mmu-miR-15a-5p, mmu-miR-301b-3p, mmu-miR-384-3p, mmu-miR-149-5p
